Pancreatic ductal adenocarcinoma
Mus musculus, miEAA, MNDR precursor

microRNAs (2):
mmu-mir-155, mmu-mir-205
